clathrin-dependent endocytosis
Candida dubliniensis CD36, Gene Ontology annotations

An endocytosis process that begins when material is taken up into clathrin-coated pits, which then pinch off to form clathrin-coated endocytic vesicles.

Identifier: GO:0072583
Synonyms: clathrin coated pit-dependent endocytosis; clathrin-mediated endocytosis; CME
Parent terms: is a receptor-mediated endocytosis
Aspect: biological process
Evidence codes: IEA electronic annotation

Genes annotated directly: acts upstream of or within, IEA (5):
- CD36_07070 (uncharacterized protein)
- CLC1 (Clc1p)
- CD36_40640 (uncharacterized protein)
- HOF1 (formin-binding protein)
- BZZ1 (Bzz1p)
